Organism: Homo sapiens
Source: KEA3, ARCHS4.coexp library
Content: genes co-expressed with the kinase across public RNA-seq samples

Co-expressed genes (300):
UNC80, LRRC74B, CFAP69, SGK3, GABPB2, GRM7, RBM5, ZNF430, WTIP, ZNF382, KIAA1328, ZDHHC15, RUFY2, ZNF568, ADAM32, MED13, ST8SIA1, TCAF2, CRYZL1, CA5A, ZFP14, ACSL6, NAP1L5, ZNF99, RHOH,
CLEC2D, HELB, INO80C, RGPD5, ARHGAP15, XAF1, HIGD1AP16, ZNF101, GTF2IRD2, ZNF527, CDC42SE2, ZNF200, OLA1P3, GPRASP1, DNAJB14, TCEANC2, XKR9, OGFOD1P1, PCDH9, FAM221A, CASP8, GALR1, ZNF506, GPLD1, FOXL2NB,
ATP1A4, SHPRH, BMAL1, ZSCAN30, HCAR1, TMEM116, MIPOL1, HYCC2, ZNF264, WDR17, NUGGC, GVINP1, ABCA9, POM121L1P, RAPGEF6, DBT, ZNF471, ZNF713, SLC1A6, CCDC122, DOP1A, PTPRC, UBN2, KCNB1, RRN3P1,
CATSPER2, ATP9B, ODF2L, FBXO24, ACBD7, AP4S1, ANGEL2, ZNF891, SLFN12L, FAM153B, NIBAN3, RORA, TEX9, HAUS3, ZNF766, KRT18P26, MYCBPAP, SNTG1, SCAI, TAF8, GPCPD1, SENP7, WDPCP, CYSLTR1, LY9,
CCDC39, VPS13B, ZNF383, PGBD2, CACNB4, RHD, CLN5, FAM228B, B2M, HERC4, CLK1, ZNF843, BTBD8, ZNF969P, RIPOR2, XRN1, CCDC30, ZNF273, MDM4, UEVLD, TMEM212, UGGT2, ADAMTSL3, JMJD1C, TOGARAM2,
ORC4, COX6CP13, TSLIG3C, VPS13C, TRIM22, CAMK2B, ZNF774, ZNF667, PARP15, SMCHD1, METTL6, BCAS4, EFCAB6, PCDHB1, FBXL20, ZNF37BP, KIR3DX1, EFCAB12, TRMT9B, LRRC57, CCDC144A, DMAC2L, LHFPL5, NECAB1, FBXW7,
RALGAPA1, USP15, FBXO48, BBS2, ZNF557, STK17B, CACNA1B, ELMO1, ADGRD2, ANKRD36B, SPATA6L, ZBTB8B, ALG11, RSRP1, NXNL2, PCBD2, RBM39, FRK, MBD5, GK5, INTU, PCDHA4, AGO3, ATM, FAM153CP,
LRRC37B, FAM153A, DDX5, CCDC125, ARPP21, ADCY8, GCC2, ABCA5, PGBD4, CA5B, TIGD1, BBIP1, PPP5D1P, RPAP2, CYTIP, TMEM182, CFLAR, RANBP9, MEFV, KCNV1, TRIM52, ANKRD36, N4BP2L2, CCDC169, RICTOR,
SYNE1, ZBTB18, PKD1L2, MAGI2, RBM22P2, GTF2IP7, CSMD3, FBXO15, LASP1NB, CARD8, ZNF519, TM2D3, B4GALNT2, ZNF26, PTPN2, ARAP2, CYB5R4, FRRS1L, KLRD1, ZNF793, ZBTB25, ASPA, MORN3, KIF6, GPR137C,
DDHD1, SLC7A14, STPG1, PLA2G4C, ZBTB37, RSRC2, ZNF431, SCML4, TSPAN10, RASA2, SLC24A4, ZNG1F, EPC1, KCNA1, POU5F2, OR7D2, NPHP3, ZNF490, CEPT1, USHBP1, ANKRD44, PPIP5K2, ASTN2, RPL17P35, MCF2L2,
CELF2, NPFFR1, AKR1B15, CFAP221, CNOT6L, ZC3H12D, GABRG2, MYSM1, PHC3, C5AR2, ZNF487, DAPK2, RPS6KA5, TNRC6B, ZNF716, STARD9, ARID4B, HLA-L, ZNF224, MPV17L, CNR2, TESPA1, NPAP1, CHN1, TCF23,
CHD2, CHD9, CSPG4P12, SPPL2A, WHAMM, SMG1P1, ZNF8, HTN3, TMEM154, HTN1, LINC02210, ZNF529, FAM227A, EFHC1, CYP46A1, ARID4A, NLRP12, ZNF280D, ASB3, LRIG2, ATL1, KMT2E, GYG2P1, CRLF3, PYHIN1

Kinase: CLK4 (CDC like kinase 4)
